GGT2P (Homo sapiens): relations recorded in curated interaction databases

GGT2P interacts with GGT1 (BioGRID) [PMID 26186194, 28514442, 33961781].